# clathrin-dependent endocytosis

Organism: Homo sapiens
Source: Harmonizome dataset GO Biological Process Annotations 2025
Set type: biological process
Association: gene-biological process associations from curated gene annotations
Measurement: association by literature curation

Genes (31):
AP2A1, AP2A2, AP2B1, AP2M1, AP2S1, CANX, CLTA, CLTB, CLTC, DLL1, DNAJC6, DNM1, FCHO1, FCHO2, FCHSD2, FNBP1L, GAK, GAS7, GPR107, INPP5F, ITSN1, ITSN2, LMBRD1, MAGI2, PICALM,
PIP5K1C, SCYL2, SIGLEC1, SNAP91, STON1, STON2

Link: http://amigo.geneontology.org/amigo/term/GO:0072583
